Organism: Macaca mulatta
Source: Gene Ontology annotations
Aspect: biological process
Evidence codes: IEA electronic annotation

Genes annotated directly (1):
- WNT4 (Wnt family member 4): involved in, IEA

GO term: negative regulation of testicular blood vessel morphogenesis
Any process that stops, prevents, or reduces the frequency, rate or extent of blood vessel morphogenesis in the testicle.
Identifier: GO:0061369
Parent terms: is a negative regulation of blood vessel morphogenesis
